BILIARY, RENAL, NEUROLOGIC, AND SKELETAL SYNDROME
Homo sapiens, Rat Genome Database disease ontology annotations

This disease is an autosomal recessive complex ciliopathy with multisystemic manifestations.

Identifier: DOID:9003053
Synonyms: BRENS; BRENS SYNDROME; IFT56-RELATED CONDITION
Parent terms: is a musculoskeletal system disease; is a kidney disease; is a nervous system disease; is a biliary tract disease
Evidence codes: IAGP association of genotype and phenotype

Genes annotated directly (1):
- IFT56 (intraflagellar transport 56): IAGP from ClinVar; IAGP from OMIM; IAGP from ClinVar PMID:25741868; 1 more
